Gene set: magi1
Organism: Homo sapiens
Source: Harmonizome dataset GeneRIF Biological Term Annotations
Set type: biological term
Association: gene-biological term associations from literature-supported statements describing functions of genes
Measurement: association by literature curation
membrane associated guanylate kinase, WW and PDZ domain containing 1. The protein encoded by this gene is a member of the membrane-associated guanylate kinase homologue (MAGUK) family. MAGUK proteins participate in the assembly of multiprotein complexes on the inner surface of the plasma membrane at regions of cell-cell contact. The product of this gene may play a role as scaffolding protein at cell-cell junctions. Alternatively spliced transcript variants encoding different isoforms have been identified. [provided by RefSeq, Jul 2008] (NCBI Entrez Gene Database, 9223)

Genes (10):
- ACTN4 (actinin alpha 4)
- CLMP (CXADR like cell adhesion molecule)
- DLG1 (discs large MAGUK scaffold protein 1)
- DLL1 (delta like canonical Notch ligand 1)
- MAGI1 (membrane associated guanylate kinase, WW and PDZ domain containing 1)
- PRKX (protein kinase cAMP-dependent X-linked catalytic subunit)
- PTEN (phosphatase and tensin homolog)
- SCRIB (scribble planar cell polarity protein)
- SDK1 (sidekick cell adhesion molecule 1)
- SYNPO (synaptopodin)
